Uncontrolled Hypertension
Homo sapiens, Harmonizome dataset DisGeNET Gene-Disease Associations

Link: https://www.disgenet.org/browser/0/1/0/C1868885
Set type: disease
Association: gene-disease associations curated from genetic association studies
Measurement: genetic association by data aggregation from genome-wide association and other genetic association studies

Genes (14):
ALB, DBP, CFH, SLC5A2, SARS1, AGT, REN, KLK3, SELENBP1, CCHCR1, SHBG, WASF1, SARS2, LEP
